# RP11-357G3.2

Organism: Homo sapiens
Source: miEAA, NPInter precursor

microRNAs (2):
- hsa-mir-181c
- hsa-mir-181d
